'de novo' CTP biosynthetic process
Escherichia coli K-12, Gene Ontology annotations

The chemical reactions and pathways resulting in the formation of cytidine 5'-triphosphate (CTP) from simpler components.

Identifier: GO:0044210
Synonyms: 'de novo' cytidine 5'-triphosphate biosynthetic process
Parent terms: is a CTP biosynthetic process
Aspect: biological process
Evidence codes: IEA electronic annotation

Genes annotated directly (2):
- pyrH (UMP kinase): involved in, IEA
- pyrG (CTP synthetase): involved in, IEA
